Organism: Homo sapiens
Source: Harmonizome dataset GO Cellular Component Annotations 2023
Set type: cellular component
Association: gene-cellular component associations from curated gene annotations
Measurement: association by literature curation

Genes (16):
SLC9A1, ATP4B, ATP12A, ATP1A1, ATP1A3, FXYD2, KCNJ8, ABCC9, ATP1A4, FXYD1, PLN, ATP1B1, ATP1B2, ATP1A2, ATP1B3, ABCC8

Gene set: cation-transporting ATPase complex
Protein complex that carries out the reaction: ATP + H2O + cation(out) = ADP + phosphate + cation(in). (Gene Ontology, GO_0090533)
Link: http://amigo.geneontology.org/amigo/term/GO:0090533
